Organism: Xenopus tropicalis
Source: Gene Ontology annotations
Aspect: biological process
Evidence codes: IBA biological aspect of ancestor

Genes annotated directly (1):
- tmem65 (transmembrane protein 65): involved in, IBA

Further genes annotated to more specific terms (2):
- mybpc3 (myosin binding protein C3)
- tbx5 (T-box 5)

GO term: cardiac ventricle development
The process whose specific outcome is the progression of a cardiac ventricle over time, from its formation to the mature structure. A cardiac ventricle receives blood from a cardiac atrium and pumps it out of the heart.
Identifier: GO:0003231
Parent terms: is a cardiac chamber development
Child terms with annotated genes: cardiac ventricle morphogenesis (2)
